pheochromocytoma/paraganglioma syndrome 6
Caenorhabditis elegans, Alliance of Genome Resources disease annotations

A paraganglioma characterized by the development of neuroendocrine neoplasms, known as paragangliomas that has material_basis_in heterozygous mutation in the SLC25A11 gene on chromosome 17p13.

Identifier: DOID:0061221
Synonyms: Paragangliomas 6; PGL6; PPGL6; SLC25A11-RELATED CONDITION
Parent terms: is a Hereditary Paraganglioma-Pheochromocytoma Syndromes
Evidence codes: IEA electronic annotation

Associated genes (1):
- misc-1 (Mitochondrial 2-oxoglutarate/malate carrier protein): implicated via orthology, IEA based on SLC25A11 (Hsa)
